positive regulation of systemic arterial blood pressure
Bos taurus, Gene Ontology annotations

The process that increases the force with which blood travels through the systemic arterial circulatory system.

Identifier: GO:0003084
Parent terms: is a positive regulation of blood pressure; part of regulation of systemic arterial blood pressure
Aspect: biological process
Evidence codes: IBA biological aspect of ancestor; ISS sequence or structural similarity

Genes annotated directly (4):
- ACE (angiotensin I converting enzyme): involved in, IBA
- SPX (spexin hormone): involved in, ISS
- ACE3 (angiotensin I converting enzyme 3): involved in, IBA
- AVP (arginine vasopressin): involved in, IBA
